Organism: Homo sapiens
Source: Enrichr library Rummagene signatures
Set type: gene sets mined from supplementary tables of open-access papers
Resource: https://rummagene.com/

Labelled up (75):
- ABCC2 (ATP binding cassette subfamily C member 2)
- ACBD3 (acyl-CoA binding domain containing 3)
- AGPS (alkylglycerone phosphate synthase)
- ARFGAP1 (ARF GTPase activating protein 1)
- ARFGEF2 (ARF guanine nucleotide exchange factor 2)
- ARHGAP1 (Rho GTPase activating protein 1)
- ARSB (arylsulfatase B)
- ATP2C1 (ATPase secretory pathway Ca2+ transporting 1)
- BTBD2 (BTB domain containing 2)
- CASTOR2 (cytosolic arginine sensor for mTORC1 subunit 2)
- CASTOR3P (CASTOR family member 3, pseudogene)
- CERS2 (ceramide synthase 2)
- CKAP5 (cytoskeleton associated protein 5)
- CLUH (CLUH binding protein of NUMT mRNA)
- COPG2 (coat protein complex I subunit gamma 2)
- CSDE1 (cold shock domain containing E1)
- CTPS1 (CTP synthase 1)
- CTSA (cathepsin A)
- DBN1 (drebrin 1)
- DNM1L (dynamin 1L)
- EIF3B (eukaryotic translation initiation factor 3 subunit B)
- EIF3J (eukaryotic translation initiation factor 3 subunit J)
- EIF3M (eukaryotic translation initiation factor 3 subunit M)
- EIF4G1 (eukaryotic translation initiation factor 4 gamma 1)
- ETF1 (eukaryotic translation termination factor 1)
- GALNT11 (polypeptide N-acetylgalactosaminyltransferase 11)
- GCC1 (GRIP and coiled-coil domain containing 1)
- GCC2 (GRIP and coiled-coil domain containing 2)
- HDLBP (high density lipoprotein binding protein)
- HM13 (histocompatibility minor 13)
- IRAK1 (interleukin 1 receptor associated kinase 1)
- LACTB2 (lactamase beta 2)
- MAGED1 (MAGE family member D1)
- MAP4 (microtubule associated protein 4)
- METTL2A (methyltransferase 2A, tRNA N3-cytidine)
- METTL2B (methyltransferase 2B, tRNA N3-cytidine)
- NAA50 (N-alpha-acetyltransferase 50, NatE catalytic subunit)
- NEFL (neurofilament light chain)
- NEU1 (neuraminidase 1)
- NOL6 (nucleolar protein 6)
- NT5C3A (5'-nucleotidase, cytosolic IIIA)
- NUCB1 (nucleobindin 1)
- NUFIP2 (nuclear FMR1 interacting protein 2)
- OCRL (OCRL inositol polyphosphate-5-phosphatase)
- OTULIN (OTU deubiquitinase with linear linkage specificity)
- PDCD11 (programmed cell death 11)
- PDZK1IP1 (PDZK1 interacting protein 1)
- PEX14 (peroxisomal biogenesis factor 14)
- RAB3GAP1 (RAB3 GTPase activating protein catalytic subunit 1)
- RAB3GAP2 (RAB3 GTPase activating non-catalytic protein subunit 2)
- RASA1 (RAS p21 protein activator 1)
- RB1 (RB transcriptional corepressor 1)
- RPLP0 (ribosomal protein lateral stalk subunit P0)
- RPLP0P6 (ribosomal protein lateral stalk subunit P0 pseudogene 6)
- RPS15A (ribosomal protein S15a)
- RPS17 (ribosomal protein S17)
- RPS18 (ribosomal protein S18)
- RUFY3 (RUN and FYVE domain containing 3)
- SERINC3 (serine incorporator 3)
- SLC22A5 (solute carrier family 22 member 5)
- SPATS2L (spermatogenesis associated serine rich 2 like)
- SPINT1 (serine peptidase inhibitor, Kunitz type 1)
- SRC (SRC proto-oncogene, non-receptor tyrosine kinase)
- STRAP (serine/threonine kinase receptor associated protein)
- TMCO1 (transmembrane and coiled-coil domains 1)
- TNPO3 (transportin 3)
- TPMT (thiopurine S-methyltransferase)
- TRIP13 (thyroid hormone receptor interactor 13)
- UBAP2L (ubiquitin associated protein 2 like)
- UBE2H (ubiquitin conjugating enzyme E2 H)
- UEVLD (UEV and lactate/malate dehyrogenase domains)
- VPS45 (vacuolar protein sorting 45 homolog)
- VPS50 (VPS50 subunit of EARP/GARPII complex)
- VPS53 (VPS53 subunit of GARP complex)
- WIPF3 (WAS/WASL interacting protein family member 3)

Set: PMC10042888-41467 2023 37211 MOESM9 ESM.xlsx-F6b Protein Up-genesymbol Deg
Study: PMC10042888
